osteoporosis
Mus musculus (genes given as human orthologs), Harmonizome dataset MPO Gene-Phenotype Associations

Reduction of bone mass without alteration in the composition of bone, leading to fractures. Primary osteoporosis can be of two major types: postmenopausal osteoporosis (OSTEOPOROSIS, POSTMENOPAUSAL) and age-related or senile osteoporosis. (Experimental Factor Ontology, EFO_0003882)

Link: http://www.informatics.jax.org/searches/Phat.cgi?id=MP:0000066
Set type: phenotype
Association: gene-phenotype associations from phenotyping studies of knockout mice
Measurement: association by various assays depending on phenotype

Genes (39):
AKR1A1, ARHGAP1, ARL6IP5, ATR, BGN, BMAL1, CNOT3, CRTAP, CSF1, CTHRC1, EFEMP1, EIF2AK3, ENPP1, ERCC2, FHL2, GNPTAB, HELLS, IAPP, ID1, IL6ST, INPP4B, ITGB2, KL, LMNA, LRP6,
MCHR1, MMP14, NCOA1, POLG, PPIB, PTHLH, RASSF2, SLC26A2, SLC39A14, THRB, TNFRSF11B, TOB2, ZAP70, ZDHHC13
